Organism: Homo sapiens
Source: Enrichr library lncHUB lncRNA Co-Expression
Set type: genes whose expression correlates most with the named gene across public RNA-seq samples
Resource: https://amp.pharm.mssm.edu/lnchub/

Genes (100):
USP30, RUFY3, PURA, CDKL3, ING3, SENP8, WASF3, GNPDA2, ZFP3, B4GAT1, ASTN1, WDR35, SRGAP3, FAM120C, DZIP3, ZC3H6, MAGI2, KIF3A, ZNF425, DPP6, ZNF181, RAB39B, WDR17, ZDHHC15, RIC3,
MORN4, MBLAC2, TBC1D5, TSPYL4, IGIP, IFT88, THAP10, ADGRB3, ZNF555, KLHDC1, ARHGEF9, ZNF862, ICA1L, NALCN, AKAP11, NCAM1, PTCD2, SLC23A2, DMAC2L, UPF3A, LYRM7, ZBED11, KIAA1143, FAN1, PEX12,
OSGEPL1, ANKRD46, DNAJC27, ZNF441, CCDC121, DCTN4, PHYHIPL, KBTBD7, PDZD9, ZNF596, ABAT, DNAJC18, GPR173, CDC14B, SERP2, HDHD2, FAM13C, MKLN1, NDUFA5, CRBN, CDS2, ETFBKMT, UNC79, GPALPP1, GIN1,
NUDT6, ZNF25, MICU3, COA5, NDFIP1, CSRNP3, ZFP2, CARF, CDADC1, BBS2, ACYP2, KBTBD6, CLASP2, ARMCX4, NKIRAS1, ZNF510, GABARAPL2, ZNF559-ZNF177, ZNF843, ADAM22, TRIM23, TUB, FBXL17, ZNF540, ZNF429

Gene list: RBM26-AS1
